# PIP2(18:1(9Z)/20:4(5Z,8Z,11Z,14Z))

Organism: Homo sapiens
Source: Harmonizome dataset HMDB Metabolites of Enzymes
Set type: metabolite
Association: protein-metabolite associations by manual literature curation
Measurement: association by literature curation

Genes (80):
- PIGG (phosphatidylinositol glycan anchor biosynthesis class G (EMM blood group))
- PISD (phosphatidylserine decarboxylase)
- PLCD4 (phospholipase C delta 4)
- ATP8B1 (ATPase phospholipid transporting 8B1)
- PITPNC1 (phosphatidylinositol transfer protein cytoplasmic 1)
- PIGY (phosphatidylinositol glycan anchor biosynthesis class Y)
- ATP11B (ATPase phospholipid transporting 11B (putative))
- PIK3C3 (phosphatidylinositol 3-kinase catalytic subunit type 3)
- PITPNM3 (PITPNM family member 3)
- PIGS (phosphatidylinositol glycan anchor biosynthesis class S)
- PIGO (phosphatidylinositol glycan anchor biosynthesis class O)
- PIGV (phosphatidylinositol glycan anchor biosynthesis class V)
- PLA1A (phospholipase A1 member A)
- PITPNA (phosphatidylinositol transfer protein alpha)
- PREX1 (phosphatidylinositol-3,4,5-trisphosphate dependent Rac exchange factor 1)
- ASAP1 (ArfGAP with SH3 domain, ankyrin repeat and PH domain 1)
- PLCD1 (phospholipase C delta 1)
- INPP5D (inositol polyphosphate-5-phosphatase D)
- PLCXD1 (phosphatidylinositol specific phospholipase C X domain containing 1)
- CAVIN2 (caveolae associated protein 2)
- PIK3CA (phosphatidylinositol-4,5-bisphosphate 3-kinase catalytic subunit alpha)
- PTDSS1 (phosphatidylserine synthase 1)
- PLCXD2 (phosphatidylinositol specific phospholipase C X domain containing 2)
- ATP10D (ATPase phospholipid transporting 10D (putative))
- PLCB3 (phospholipase C beta 3)
- ATP8B3 (ATPase phospholipid transporting 8B3)
- PIGA (phosphatidylinositol glycan anchor biosynthesis class A)
- PIGM (phosphatidylinositol glycan anchor biosynthesis class M)
- ACAP1 (ArfGAP with coiled-coil, ankyrin repeat and PH domains 1)
- PIGQ (phosphatidylinositol glycan anchor biosynthesis class Q)
- PIK3CG (phosphatidylinositol-4,5-bisphosphate 3-kinase catalytic subunit gamma)
- PLSCR5 (phospholipid scramblase family member 5)
- PLCH1 (phospholipase C eta 1)
- PITPNM1 (phosphatidylinositol transfer protein membrane associated 1)
- ATP8A2 (ATPase phospholipid transporting 8A2)
- PTDSS2 (phosphatidylserine synthase 2)
- PIK3CB (phosphatidylinositol-4,5-bisphosphate 3-kinase catalytic subunit beta)
- PLSCR3 (phospholipid scramblase 3)
- PIGB (phosphatidylinositol glycan anchor biosynthesis class B)
- PIP4P2 (phosphatidylinositol-4,5-bisphosphate 4-phosphatase 2)
- PIGW (phosphatidylinositol glycan anchor biosynthesis class W)
- PIGC (phosphatidylinositol glycan anchor biosynthesis class C)
- ATP8B2 (ATPase phospholipid transporting 8B2)
- PLCG2 (phospholipase C gamma 2)
- PLCZ1 (phospholipase C zeta 1)
- ATP10B (ATPase phospholipid transporting 10B (putative))
- PIGH (phosphatidylinositol glycan anchor biosynthesis class H)
- PIK3CD (phosphatidylinositol-4,5-bisphosphate 3-kinase catalytic subunit delta)
- PLSCR1 (phospholipid scramblase 1)
- PIGL (phosphatidylinositol glycan anchor biosynthesis class L)
- PLCXD3 (phosphatidylinositol specific phospholipase C X domain containing 3)
- PITPNM2 (phosphatidylinositol transfer protein membrane associated 2)
- PLCD3 (phospholipase C delta 3)
- PLCB2 (phospholipase C beta 2)
- PLSCR2 (phospholipid scramblase 2)
- PIGT (phosphatidylinositol glycan anchor biosynthesis class T)
- ATP8B4 (ATPase phospholipid transporting 8B4 (putative))
- PLEKHA8 (pleckstrin homology domain containing A8)
- ATP11A (ATPase phospholipid transporting 11A)
- PLCE1 (phospholipase C epsilon 1)
- PTEN (phosphatase and tensin homolog)
- PIGX (phosphatidylinositol glycan anchor biosynthesis class X)
- PLCH2 (phospholipase C eta 2)
- PLCG1 (phospholipase C gamma 1)
- PLCB1 (phospholipase C beta 1)
- PIGU (phosphatidylinositol glycan anchor biosynthesis class U)
- PLCB4 (phospholipase C beta 4)
- ATP9A (ATPase phospholipid transporting 9A)
- PITPNB (phosphatidylinositol transfer protein beta)
- PIGZ (phosphatidylinositol glycan anchor biosynthesis class Z (Gwada blood group))
- ATP8A1 (ATPase phospholipid transporting 8A1)
- ATP11C (ATPase phospholipid transporting 11C (ATP11C blood group))
- PIGF (phosphatidylinositol glycan anchor biosynthesis class F)
- TPTE2 (transmembrane phosphoinositide 3-phosphatase and tensin homolog 2)
- ATP10A (ATPase phospholipid transporting 10A (putative))
- PIP4P1 (phosphatidylinositol-4,5-bisphosphate 4-phosphatase 1)
- INPPL1 (inositol polyphosphate phosphatase like 1)
- PLTP (phospholipid transfer protein)
- PIGN (phosphatidylinositol glycan anchor biosynthesis class N)
- PLSCR4 (phospholipid scramblase 4)

Link: http://www.hmdb.ca/metabolites/HMDB10096
